Organism: Homo sapiens
Source: miEAA, NPInter mature

microRNAs (65):
hsa-miR-92a-1-5p, hsa-miR-507, hsa-miR-197-3p, hsa-miR-664a-3p, hsa-miR-96-3p, hsa-miR-181d-5p, hsa-miR-136-3p, hsa-miR-412-3p, hsa-miR-30b-3p, hsa-miR-1225-3p, hsa-miR-25-3p, hsa-miR-4262, hsa-miR-567, hsa-miR-599, hsa-miR-592, hsa-miR-4289, hsa-miR-29a-3p, hsa-miR-92b-3p, hsa-miR-129-1-3p, hsa-miR-4307, hsa-miR-3158-3p, hsa-miR-874-3p, hsa-miR-211-5p, hsa-miR-1284, hsa-miR-875-3p,
hsa-miR-30a-3p, hsa-miR-33a-3p, hsa-miR-3119, hsa-miR-181a-3p, hsa-miR-603, hsa-miR-181b-5p, hsa-miR-367-3p, hsa-miR-1244, hsa-miR-1233-3p, hsa-miR-129-2-3p, hsa-miR-3201, hsa-miR-4325, hsa-miR-3140-3p, hsa-miR-186-3p, hsa-miR-190b-5p, hsa-miR-30c-1-3p, hsa-miR-1197, hsa-miR-146b-3p, hsa-miR-340-3p, hsa-miR-587, hsa-miR-337-3p, hsa-miR-671-3p, hsa-miR-491-3p, hsa-miR-1291, hsa-miR-20b-3p,
hsa-miR-137-3p, hsa-miR-493-3p, hsa-miR-1290, hsa-miR-30e-3p, hsa-miR-30d-3p, hsa-miR-452-3p, hsa-miR-32-3p, hsa-miR-181c-3p, hsa-miR-384, hsa-miR-363-3p, hsa-miR-190a-5p, hsa-miR-302a-3p, hsa-miR-623, hsa-miR-204-5p, hsa-miR-557

microRNA set: PPCS
